Compounds and their targets, Probes & Drugs
Organism: Homo sapiens
Each line gives the genes, then the name.

BRD4 (biochemical pActivity 6.72; cellular pActivity 6.77); BRD2 (biochemical pActivity 7.52; cellular pActivity 8.08); BRD3 (biochemical pActivity 7.72; cellular pActivity 7.85) -> BD-7162
BRD4 (biochemical pActivity 6.75; cellular pActivity 6.74); VHL (cellular pActivity 7.4); BRD2 (cellular pActivity 6.13) -> macroPROTAC-1
BRD4 (biochemical pActivity 6.76; cellular pActivity 6.52) -> PD144650
BRD4 (biochemical pActivity 6.76; cellular pActivity 6.76) -> PD141899
BRD4 (biochemical pActivity 6.76; cellular pActivity 6.76) -> PD172692
BRD4 (biochemical pActivity 6.78); KCNH2 (biochemical pActivity 6.5); MAPK7 (biochemical pActivity 7.96) -> PMID26924192-Compound-32
BRD4 (biochemical pActivity 6.7; cellular pActivity 6.7) -> PD172687
BRD4 (biochemical pActivity 6.8); BRDT (biochemical pActivity 6.07) -> PD145406
BRD4 (biochemical pActivity 6.82); IL17A (cellular pActivity 5.89); IL1B (cellular pActivity 5.68) -> RVX-297
BRD4 (biochemical pActivity 6.82; cellular pActivity 6.39) -> PD144631
BRD4 (biochemical pActivity 6.84; cellular pActivity 6.84) -> PD141909
BRD4 (biochemical pActivity 6.86; cellular pActivity 5.85) -> PD144647
BRD4 (biochemical pActivity 6.86; cellular pActivity 6.86) -> PD141914
BRD4 (biochemical pActivity 6.87; cellular pActivity 6.87) -> PD141908
BRD4 (biochemical pActivity 6.87; cellular pActivity 6.87) -> PD141913
BRD4 (biochemical pActivity 6.88; cellular pActivity 6.88) -> PD141915
BRD4 (biochemical pActivity 6.88; cellular pActivity 6.88) -> PD172021
BRD4 (biochemical pActivity 6.88; cellular pActivity 6.88) -> PD172697
BRD4 (biochemical pActivity 6.92; cellular pActivity 5.96) -> PD144630
BRD4 (biochemical pActivity 6.93; cellular pActivity 6.93) -> PD141907
BRD4 (biochemical pActivity 6.96) -> PMID26924192-Compound-21
BRD4 (biochemical pActivity 6.96) -> PMID26924192-Compound-22
BRD4 (biochemical pActivity 6.96; cellular pActivity 6.96) -> PD172690
BRD4 (biochemical pActivity 6.96; cellular pActivity 6.96) -> PD172696
BRD4 (biochemical pActivity 6.98; cellular pActivity 6.98) -> PD172689
BRD4 (biochemical pActivity 6.9; cellular pActivity 8.44); BRD2 (biochemical pActivity 7.02; cellular pActivity 7.02); BRD3 (biochemical pActivity 7.46; cellular pActivity 7.46) -> BD-7148
BRD4 (biochemical pActivity 7.0) -> OTX 015
BRD4 (biochemical pActivity 7.06) -> PMID26924192-Compound-20
BRD4 (biochemical pActivity 7.06; cellular pActivity 7.06) -> PD172694
BRD4 (biochemical pActivity 7.08; cellular pActivity 6.38) -> PD144640
BRD4 (biochemical pActivity 7.09; cellular pActivity 7.09) -> PD141911
BRD4 (biochemical pActivity 7.0; cellular pActivity 6.34) -> FT001
BRD4 (biochemical pActivity 7.0; cellular pActivity 7.0) -> PD141912
BRD4 (biochemical pActivity 7.1); BAZ2A (biochemical pActivity 5.7) -> I-BET787
BRD4 (biochemical pActivity 7.11; cellular pActivity 6.12) -> PD144633
BRD4 (biochemical pActivity 7.13); HDAC1 (biochemical pActivity 6.54) -> TW9
BRD4 (biochemical pActivity 7.14; cellular pActivity 7.14) -> PD172695
BRD4 (biochemical pActivity 7.16; cellular pActivity 7.16) -> PD141900
BRD4 (biochemical pActivity 7.17; cellular pActivity 7.17) -> PD141901
BRD4 (biochemical pActivity 7.17; cellular pActivity 7.17) -> PD141910
